Relations of Homo sapiens TMBIM6 in curated interaction databases, through Pathway Commons

TMBIM6 interacts with ADAM33 (IntAct/BioGRID) [PMID 28514442, 33961781]; ADGRE4P (BioGRID) [PMID 33961781]; ADIPOR2 (IntAct/BioGRID) [PMID 32296183]; ADORA2B (BioGRID) [PMID 33961781]; ASIC4 (IntAct/BioGRID) [PMID 28514442]; ATG9A (IntAct/BioGRID) [PMID 28514442]; ATP13A1 (IntAct/BioGRID) [PMID 32296183]; BAD (BIND) [PMID 9660918]; BCL2 (BIND/BioGRID/HPRD) [PMID 9660918, 33961781]; BCL2L1 (HPRD) [PMID 9660918]; BFAR (BioGRID) [PMID 21068390]; C5orf46 (IntAct/BioGRID) [PMID 28514442, 33961781]; CD247 (IntAct) [PMID 24502978]; CD300LG (IntAct/BioGRID) [PMID 32296183]; CD79A (IntAct/BioGRID) [PMID 32296183]; CD99L2 (IntAct/BioGRID) [PMID 32296183]; CDC7 (IntAct/BioGRID) [PMID 32296183]; CERS2 (BioGRID) [PMID 21988832]; CHRND (IntAct/BioGRID) [PMID 28514442]; CHST8 (BioGRID) [PMID 33961781]; CLCC1 (IntAct/BioGRID) [PMID 28514442]; CLDN22 (IntAct/BioGRID) [PMID 32296183]; CLEC5A (IntAct/BioGRID) [PMID 26186194, 28514442, 33961781]; COBLL1 (IntAct/BioGRID) [PMID 32296183]; COX7C (BioGRID) [PMID 33961781].
TMBIM6 interacts with CREB3L1 (IntAct/BioGRID) [PMID 32296183]; DESI1 (BioGRID) [PMID 29666234]; DUSP3 (BioGRID) [PMID 33961781]; EBP (IntAct/BioGRID) [PMID 32296183]; EDNRA (BioGRID) [PMID 33961781]; ENPP4 (IntAct/BioGRID) [PMID 32296183]; ERP29 (IntAct/BioGRID) [PMID 32296183]; ESAM (IntAct/BioGRID) [PMID 32296183]; EXD3 (BioGRID) [PMID 33961781]; FAM209A (IntAct/BioGRID) [PMID 32296183]; FERD3L (BioGRID) [PMID 32296183]; FFAR1 (BioGRID) [PMID 33961781]; FGFBP2 (IntAct/BioGRID) [PMID 32296183]; FXYD3 (IntAct/BioGRID) [PMID 32296183]; FZR1 (BioGRID) [PMID 33306668]; GJA5 (IntAct/BioGRID) [PMID 32296183]; GJA8 (IntAct/BioGRID) [PMID 32296183]; GJB4 (IntAct/BioGRID) [PMID 32296183]; GLP1R (BioGRID) [PMID 26272612]; GPHB5 (IntAct/BioGRID) [PMID 32296183]; GPR151 (IntAct/BioGRID) [PMID 32296183]; GPR35 (BioGRID) [PMID 33961781]; GPR42 (IntAct/BioGRID) [PMID 32296183]; GPX8 (IntAct/BioGRID) [PMID 32296183]; GYPA (IntAct/BioGRID) [PMID 32296183].
TMBIM6 interacts with GZMK (IntAct/BioGRID) [PMID 32296183]; HERPUD2 (IntAct/BioGRID) [PMID 32296183]; HJV (IntAct/BioGRID) [PMID 32296183]; HLA-DMB (BioGRID) [PMID 33961781]; HNF4A (BIND) [PMID 14988562]; HSD11B1 (IntAct/BioGRID) [PMID 26186194, 28514442]; HTR2C (IntAct/BioGRID) [PMID 32296183]; IER3 (IntAct/BioGRID) [PMID 32296183]; IL17RC (IntAct/BioGRID) [PMID 28514442]; JSRP1 (IntAct/BioGRID) [PMID 32296183]; KCNA10 (IntAct/BioGRID) [PMID 32296183]; KCNC1 (IntAct/BioGRID) [PMID 32296183]; KIAA2013 (IntAct/BioGRID) [PMID 28514442, 33961781]; LIME1 (IntAct/BioGRID) [PMID 32296183]; LRRC59 (IntAct/BioGRID) [PMID 32296183]; LYPD1 (BioGRID) [PMID 33961781]; MANBAL (IntAct/BioGRID) [PMID 32296183]; MAPK6 (IntAct/BioGRID) [PMID 26972000]; MARCHF4 (BioGRID) [PMID 32614325]; MFSD14B (IntAct/BioGRID) [PMID 32296183]; MMGT1 (IntAct/BioGRID) [PMID 32296183]; MPPE1 (IntAct/BioGRID) [PMID 28514442]; MS4A3 (IntAct/BioGRID) [PMID 32296183]; NELFCD (BioGRID) [PMID 33961781]; ODF4 (IntAct/BioGRID) [PMID 28514442, 32296183, 33961781].
TMBIM6 interacts with ONECUT1 (BIND) [PMID 14988562]; OPRM1 (IntAct/BioGRID) [PMID 32296183]; OSBPL8 (BioGRID) [PMID 33961781]; PCDHA8 (BioGRID) [PMID 33961781]; PI16 (IntAct/BioGRID) [PMID 32296183]; PIANP (IntAct/BioGRID) [PMID 32296183]; POMK (IntAct/BioGRID) [PMID 26186194, 28514442, 33961781]; PRKN (BioGRID) [PMID 32929329]; PVR (IntAct/BioGRID) [PMID 32296183]; REEP2 (IntAct/BioGRID) [PMID 32296183]; RHBDL2 (IntAct/BioGRID) [PMID 32296183]; RNF170 (IntAct/BioGRID) [PMID 28514442, 32614325]; RNF185 (IntAct/BioGRID) [PMID 28514442, 32296183, 32614325, 33961781]; RNF5 (BioGRID) [PMID 32614325]; RNFT1 (BioGRID) [PMID 32614325]; SCN3B (IntAct/BioGRID) [PMID 32296183]; SERINC2 (IntAct/BioGRID) [PMID 26186194, 28514442, 33961781]; SIT1 (IntAct/BioGRID) [PMID 32296183]; SLAMF6 (IntAct/BioGRID) [PMID 32296183]; SLC12A7 (IntAct/BioGRID) [PMID 32296183]; SLC1A1 (BioGRID) [PMID 33961781]; SLC41A3 (IntAct/BioGRID) [PMID 32296183]; SLC7A1 (IntAct/BioGRID) [PMID 32296183]; SOAT2 (IntAct/BioGRID) [PMID 32296183]; SPPL2B (IntAct/BioGRID) [PMID 28514442, 33961781].
TMBIM6 interacts with ST8SIA4 (IntAct/BioGRID) [PMID 28514442]; STEAP1B (IntAct/BioGRID) [PMID 32296183]; SYNGR1 (BioGRID) [PMID 33961781]; SYT9 (IntAct/BioGRID) [PMID 32296183]; TEX29 (IntAct/BioGRID) [PMID 32296183]; TMCO3 (IntAct/BioGRID) [PMID 28514442]; TMEM31 (BioGRID) [PMID 32296183]; TMEM63A (IntAct/BioGRID) [PMID 28514442, 33961781]; TMUB1 (IntAct/BioGRID) [PMID 32296183]; TMX2 (IntAct/BioGRID) [PMID 32296183]; TNFRSF17 (IntAct/BioGRID) [PMID 32296183]; TRAF6 (IntAct) [PMID 17353931]; TREML1 (IntAct/BioGRID) [PMID 32296183]; TRIM13 (BioGRID) [PMID 32614325]; TRIM67 (BioGRID) [PMID 36215168]; TRPM8 (IntAct/BioGRID) [PMID 28514442]; UGT2B11 (IntAct/BioGRID) [PMID 32296183]; VAC14 (BioGRID) [PMID 33961781]; VIPR1 (BioGRID) [PMID 33961781]; VTI1A (IntAct/BioGRID) [PMID 21988832].